Gene set: protein modification by small protein conjugation (GO:0032446)
Species: Danio rerio
Database: FishEnrichr library GO Biological Process 2018
Set type: genes annotated to a Gene Ontology biological process

Genes (51):
arel1, asb11, cand1, cand2, cbll1, ccnf, chfr, crbn, dcun1d1, dcun1d2a, dcun1d2b, dcun1d3, dcun1d4, dcun1d5, fbxl14b, fbxw5, hecw2a, hecw2b, itchb, mocs3, msl2a, msl2b, nae1, pdzrn3a, pdzrn3b,
pdzrn4, pja2, rbx1, rnf115a, rnf126, rnf212, rnf212b, rps27a, si:ch1073-205c8, si:ch211-202a12, si:ch211-81a5, smurf1, smurf2, sumo1, uba52, ubb, ubc, ube2f, ube2ia, ube2ib, ufc1, ufl1, uhrf1, vcp, vhl,
zgc:101783
